Organism: Homo sapiens
Source: Harmonizome dataset GeneRIF Biological Term Annotations
Set type: biological term
Association: gene-biological term associations from literature-supported statements describing functions of genes
Measurement: association by literature curation

Genes (15):
CCR5, CDKN2A, CFTR, GPR35, HLA-DRB1, MMP1, MMP3, NGF, NR1I2, PNPLA3, PRTN3, PTGES, PTGS2, TCF4, TGFBR1

Gene list: psc
